microRNA set: Chromosome 21
Species: Homo sapiens
Database: miEAA, miRBase Chromosomes mature

microRNAs (38):
- hsa-miR-4327
- hsa-miR-10396b-3p
- hsa-miR-3197
- hsa-miR-5692b
- hsa-miR-3156-5p
- hsa-miR-99a-3p
- hsa-miR-6130
- hsa-miR-6501-5p
- hsa-let-7c-5p
- hsa-miR-8069
- hsa-miR-6724-5p
- hsa-miR-6508-3p
- hsa-miR-10401-3p
- hsa-miR-125b-5p
- hsa-miR-99a-5p
- hsa-miR-3648
- hsa-miR-6815-3p
- hsa-miR-6501-3p
- hsa-let-7c-3p
- hsa-miR-155-3p
- hsa-miR-10401-5p
- hsa-miR-3118
- hsa-miR-10396b-5p
- hsa-miR-10396a-3p
- hsa-miR-10396a-5p
- hsa-miR-802
- hsa-miR-548x-5p
- hsa-miR-6814-3p
- hsa-miR-6815-5p
- hsa-miR-6814-5p
- hsa-miR-125b-2-3p
- hsa-miR-155-5p
- hsa-miR-6070
- hsa-miR-6508-5p
- hsa-miR-548x-3p
- hsa-miR-4760-3p
- hsa-miR-4760-5p
- hsa-miR-4759
